Disease: esophageal varix
Species: Homo sapiens
Database: Alliance of Genome Resources disease annotations
Description: Dilated blood vessels in the ESOPHAGUS or GASTRIC FUNDUS that shunt blood from the portal circulation (PORTAL SYSTEM) to the systemic venous circulation. Often they are observed in individuals with portal hypertension (HYPERTENSION, PORTAL).
Identifier: DOID:112
Synonyms: bleeding esophageal varices; bleeding oesophageal varices; esophageal and gastric varices; esophageal varices; esophageal varices in disease classified elsewhere, with bleeding; esophageal varices with bleeding
Parent terms: is a portal hypertension; is a esophageal disease; is a vein disease
Evidence codes: IEP expression pattern

Associated genes (1):
- ALB (albumin): marker, IEP PMID:8664482
